IRX6 (iroquois homeobox 6)
Homo sapiens, ChEA3 tissue library, heart

Content: genes co-expressed with the factor in samples of this tissue

Co-expressed genes (300):
CFAP61, NDRG4, MYH14, ZBTB47, IRX5, MFN2, OGDH, PACSIN3, MYL2, ACO2, CRIP3, HOOK2, ADAMTSL5, ACADVL, HCN2, SCN2B, PDK2, SMYD2, GALNT17, PPP1R12C, ANXA11, GMPR, MINDY1, MAOB, YBX3,
RPL3L, SLC26A9, CBX7, FXR2, FHL1, MAP3K3, TNNI3, KIF1C, DRC4, ARHGEF10L, MAPKAPK3, SRPK3, ART3, FGF1, SPTBN4, TYRP1, TRIM63, DGLUCY, TACO1, GRM1, ECSIT, CPT1B, ASAH1, ACTN2, CHKB-CPT1B,
RDH13, SEPTIN4, SEMA6C, ACADS, UQCRC1, DNAJA3, SLC12A7, SLC4A3, RGS6, POMGNT1, SYNDIG1, ETFB, ECH1, ITGA7, WNT9A, LMOD2, TMEM143, TWF2, CAMK2B, PPP1R3F, SYTL3, RCAN2, LYNX1, MAPKAPK2, CRACDL,
LDHD, DLST, SLC25A12, MAP7D1, MYOM2, USHBP1, TRIM54, IPO13, NMNAT3, MRPL53, MYBPC3, STYXL2, KLF15, KCNAB2, BCKDHA, LIMCH1, ME3, KBTBD12, DGKG, PRKN, SLC25A42, MAPRE2, MAEL, RNF115, EEF1A2,
CLUH, DDO, ATP1A2, LRRC49, NMRK2, KRABD3, AIFM1, ADPRHL1, SYNPO2L, WDR31, CRYM, GALNT16, PFKM, ARHGEF37, MIR1199, SEMA3G, HOGA1, ALAS1, RAD23A, CCDC69, ADHFE1, IP6K3, RORC, CYP2J2, KALRN,
SGCG, TPCN1, SLC25A4, SLC2A4, TMEM120A, GAB3, ACE2, EEFSEC, SLC6A8, TCAP, TOM1L2, ABCC8, STARD8, LPL, RGCC, DMPK, MCCC2, PLEKHF1, FAM50B, HSPA12B, ACSS1, NIPSNAP3B, SCN5A, UBE2QL1, MKRN2OS,
FAM180A, GFAP, MYL12A, ECT2L, CCDC159, SDHA, CLTB, GOT2, ZNF76, RP11-343C2.11, HSPB6, NRAP, TACC2, ETFDH, CKMT2, ASIP, AGFG2, HERC6, DECR1, THRA, ACADM, MTMR14, RILP, MTFR1L, GALNT18,
HLA-DRB1, FABP3, SLC27A1, MPC1, MRPS10, SPMIP6, MUL1, UQCRFS1P1, SLC49A3, SRL, SNAP47, ITPK1, THRB, DHRS11, ANKH, PNPLA7, SH2D3C, HSPB8, KAT2B, CLIC6, ENO3, ARAF, TMEM204, TRIP10, CBFA2T3,
C11orf21, NFIC, SLC15A3, DYNC1I1, PHYH, DUSP26, PPP1R13L, GATB, MAFK, ACOX2, AIFM2, MTIF3, ESRRA, SYN1, CTF1, COX10, NFKBIA, NDUFV1, CFL2, MFGE8, CAND2, PXDNL, CRYAB, SETD3, ST3GAL4,
TLE5, TP53INP2, RASSF4, P2RY2, P2RX5, AKAP1, COX6A2, TRDN, ANKS1A, TUFM, GIMAP5, PYCR2, LPIN3, CD79B, ARRDC2, MEF2D, MRPS15, FBXO31, PNPLA2, TRMT2B, GGTA1P, KLHL34, OXCT1, PKIA, PTPRM,
SH3GL2, COBL, ATPAF1, VWC2, NUDT16, MFSD6, REM1, PLA2G4C, ADSS1, MYPN, APOL3, MLH1, GPNMB, RAB6B, HHATL, LYPLAL1, MACROD1, ZNF541, GATA2, IFI27, FITM2, FN3K, GUCD1, KAT5, MYO18B,
C10orf71, MAT2B, PKIG, GPT, SGCA, MPP1, HDAC11, AQP7, HADHB, GSTK1, ABI3, RAP1A, CCDC9B, FGD3, TNNC1, OLFML2A, ZNF622, RIN3, BABAM2, PAQR9, MYOM1, PARVB, ABR, DCAF6, GYPC
